Disease: paroxysmal nonkinesigenic dyskinesia 3
Species: Homo sapiens
Database: Alliance of Genome Resources disease annotations
Description: A dystonia characterized by epilepsy and attacks of dystonic or choreathetotic movements, which may coexist or occur singly, that has material basis in heterozygous mutation in the KCNMA1 gene on chromosome 10q22.
Identifier: DOID:0070442
Synonyms: generalized epilepsy and paroxysmal dyskinesia; GENERALIZED EPILEPSY-PAROXYSMAL DYSKINESIA SYNDROME; generalized epilepsy with paroxysmal dyskinesia; GEPD; paroxysmal nonkinesigenic dyskinesia 3 with or without generalized epilepsy; PNKD3
Parent terms: is a autosomal dominant disease; is a choreatic disease; is a generalized epilepsy; is a dystonia
Evidence codes: IAGP association of genotype and phenotype; IEA electronic annotation

Associated genes (2):
- KCNU1 (potassium calcium-activated channel subfamily U member 1): implicated via orthology, IEA based on slo (Dme)
- KCNMA1 (potassium calcium-activated channel subfamily M alpha 1): implicated, IAGP | implicated via orthology, IEA based on slo (Dme)
